Organism: Bos taurus
Source: Gene Ontology annotations
Aspect: molecular function
Evidence codes: IBA biological aspect of ancestor; IEA electronic annotation

Genes annotated directly (2):
- IL6R (interleukin 6 receptor): enables, IBA
- IL6ST (interleukin 6 cytokine family signal transducer): contributes to, IEA

GO term: interleukin-11 binding
Binding to interleukin-11.
Identifier: GO:0019970
Synonyms: IL-11 binding
Parent terms: is a growth factor binding; is a cytokine binding
